GO term: regulation of neuroblast proliferation
Species: Homo sapiens
Database: Gene Ontology annotations
Description: Any process that modulates the frequency, rate or extent of neuroblast proliferation.
Identifier: GO:1902692
Parent terms: is a regulation of neural precursor cell proliferation
Regulates: regulates neuroblast proliferation
Child terms with annotated genes: positive regulation of neuroblast proliferation (13); negative regulation of neuroblast proliferation (4)
Aspect: biological process
Evidence codes: IBA biological aspect of ancestor; IEA electronic annotation; IMP mutant phenotype; ISS sequence or structural similarity

Genes annotated directly (3):
- SIX3 (SIX homeobox 3): involved in, ISS; IEA
- TAFA1 (TAFA chemokine like family member 1): involved in, ISS; IBA; IEA
- LRRK2 (leucine rich repeat kinase 2): involved in, IMP PMID:21168496

Further genes annotated to more specific terms (17):
KDM1A, SMARCD3, CTNNB1, NF1, PTN, DRD2, ZNF335, CX3CL1, CX3CR1, TGFB1, FZD3, WDR62, VEGFA, DISC1, MIR137, NOTCH1, DCT
